Organism: Homo sapiens
Source: Human Protein Atlas

Genes (68):
ADRB1, ATP6V0A4, ATP6V0D2, ATP6V1B1, ATP6V1C2, ATP6V1G3, CKMT2, CLCNKB, CLDN8, CLNK, CNTNAP5, CRISP2, CWH43, DEFB1, DEPDC1B, DMRT2, EMX1, ERLN, FAM24B, FBN3, FOXI1, FOXI2, FRMD7, FRMPD1, GALNT17,
GJD2, GPRC6A, HEPACAM2, HMX2, HSD11B2, INSRR, INSYN1, KLHL3, KLK3, MARCHF10, NCCRP1, NR0B2, NTRK1, NXPH2, PACRG, PAK5, PDE1C, PIK3C2G, PLCG2, RAB3B, RHBG, RHCG, SCNN1B, SHOC1, SLC12A3,
SLC26A4, SLC26A7, SLC35F3, SLC4A1, SLC4A9, SLC8A1, SRARP, STAP1, TAF7L, TLDC2, TMEM101, TMEM213, TMEM52B, TMPRSS2, TRPM6, UBE2QL1, VWA5B1, WNK1

Gene class: Kidney - Intercalated cells (cell type enriched in tissue)
